NFXL1 (nuclear transcription factor, X-box binding like 1)
Homo sapiens, ChEA3 tissue library, liver

Content: genes co-expressed with the factor in samples of this tissue

Co-expressed genes (300):
PSMD10, PRELID1P1, VTA1, AL353898.1, ABITRAM, EEF1E1, SLC61A1, ATP5F1EP2, UBA52P6, SENP3-EIF4A1, BCL2L15, MSL3B, RP11-64K7.1, TMEM117, LA16C-3G11.7, CLIC1, RP11-288E14.2, RPL23AP49, ACTBP11, UBBP4, RP11-566K19.12, GAPDHP1, FUCA2, RCN2, EIF4A1P4,
PPP2R5D, UQCRFS1P1, ACTBP2, EIF4A1P10, AP1S3, RP11-408P14.1, FDFT1, ACTG1P1, MED18, GAPDHP21, AC011933.2, KRT10, PPP2CA, TIMM23, GAPDHP72, METTL5, MTX2, MGC2752, PHLDA2, ENOPH1, TUBBP1, CTD-2132N18.3, CTC-512J14.7, BANF1P3, ZNG1B,
GGPS1, TECRP1, RP11-486A14.1, GDF9, ERGIC3, ATP5MC3, PTGES3, ACTG1P19, PUDP, PIGW, GAPDHP62, CLDN7, ZNF90, NUDT15, RPS6P25, DPM1, TECR, MAP2K4, NPM1P6, HSPE1-MOB4, RUNDC1, RP11-889L3.4, SYPL1, JPT1, RP11-234B24.6,
CIMIP2A, USP21, NME6, MYL12B, UBBP1, ELOVL1, VDAC2, UBE2D2, RP11-447H19.1, RP11-681N23.1, TMEM147, C14orf39, LDHAP4, LRRC42, DCUN1D5, MANSC1, TPI1, TIMM17A, EIF3FP3, PPIAP26, WDR73, AKR1B10P1, EIF2S2P4, EIF3I, ZNF669,
RPL3P2, H2AZ1, GAPDHP64, RPL12P38, RPL24P2, BAK1, MRPL13, CTD-2267D19.4, TRAPPC4, VASH2, TSPAN3, PRELID3B, UBE2SP2, GSKIP, SNRPEP2, GAPDHP38, PSENEN, ATP6V0B, CIAPIN1, ACTBP9, SLC25A3, RP11-339B9.1, RPL23AP12, MAP1LC3C, ARPC1A,
NACA3P, GMDS, CDC42EP2, AGR2, EXOSC3P1, SPCS2P4, ACTG1P20, TMPRSS12, RP11-420H19.3, SRP9, EMC8, RAB25, DUSP12, CKS2, AP1M2, AC018738.2, ATP5F1B, DTYMK, TUBBP2, RP11-345J13.1, EFNA4, ELL3, GAPDHP44, SELENOW, EXOSC3,
FANCF, MYT1L, NME1-NME2, RPL17-C18orf32, PEX7, LDHAP7, NME7, BECN1, GAPDHP65, GAPDHP63, MARCKSL1, TXNDC17, POTEF, SLC25A5P1, MED10, AC012454.4, AC110926.4, TUBA1C, AC073264.10, MRPS36P1, HSBP1, PUSL1, SMAGP, RP11-364L4.1, SLC25A1,
KDF1, GRSF1, RP11-665C16.9, ERN2, TSG101, RAE1, AC069542.1, SRI, RP1-232L24.4, C1orf210, UQCRFS1, ACTG1P12, RP5-859M6.1, ZNG1A, PIGM, ZNF90P3, SYNGR2, NSUN5, LSM4, RP11-49K24.6, EPS8L3, CTC-260F20.3, CHMP4C, FARSB, P2RX5-TAX1BP3,
CTD-2192J16.20, POTEKP, PNO1, CFL1P4, MRPL50, PSME2P2, HSPD1P6, MPV17, KRT8P20, KRT18P17, CTB-102L5.4, TNFRSF11A, BIK, ANXA3, KRT8P45, S100A6, MTFMT, GAPDHP60, C2orf15, KRT8P5, AACS, RP11-345J4.5, POTEE, TUBAP1, NACA4P,
RPL5P8, TIMM10B, TUBB4B, TAF9, TSPYL4, GEMIN7, FTLP5, ZIM3, TBCCD1, AL354828.2, BTG3, MORF4, UTP18, TUBD1, ATP6AP1, SMIM11, GAPDHP2, DCAF13, RP5-1106E3.1, SPINT2, AC016739.2, KRT8P12, GNPAT, ABHD11, RNF7,
HSPA8P8, PAFAH1B3, CYSTM1, KRT8P3, KRT8P35, SNX7, GAPDHP69, TMEM54, C9orf85, PSMA1, RPL23AP74, IGHVII-20-3, STRAP, KRT8P9, RP11-372E1.1, AC009120.8, METTL2A, TPI1P2, NABP2, DNAAF10, SLC25A41, KRT8P14, TUBB2BP1, ARPC3, CD58,
POLR3K, CORO2A, C14orf119, COMMD8, UQCRHL, SNRPE, PGAM1, PPIAP21, E2F3P2, SLC75A1, PLEKHJ1, KRT8P7, FUT2, TMEM125, TOMM5, SUMO2, KPNA2, ZNF283, RP11-692N5.2, DYNLT1, PGD, EIF4A1P2, LGALS3, RTCA, RPL13AP20
